Organism: Drosophila melanogaster
Source: FlyEnrichr library GO Biological Process GeneRIF
Set type: genes linked to the term through PubMed papers that mention both

Genes (10):
AGO1, brk, tsl, 192347, tor, Pfas, mei-P26, tsu, 34884, mago

Gene set: germarium-derived oocyte fate determination (GO:0007294)
